Organism: Nakaseomyces glabratus CBS 138
Source: Gene Ontology annotations
Aspect: cellular component
Evidence codes: IEA electronic annotation

Genes annotated directly: located in, IEA (12):
BMH1(B), CAGL0D04620g, CAGL0E05720g, CAGL0G01144g, CAGL0H07535g, CAGL0H09438g, CAGL0I07029g, CAGL0I09064g, CAGL0J05346g, CAGL0J11638g, CAGL0K08866g, CDC48

GO term: mitotic spindle midzone
The area in the center of the anaphase spindle consisting of microtubules, microtubule bundling factors and kinesin motors where the spindle microtubules from opposite poles overlap in an antiparallel manner.
Identifier: GO:1990023
Parent terms: is a spindle midzone; part of mitotic spindle
